# HNF4A (part 2 of 2)

Organism: Homo sapiens
Source: Harmonizome dataset ENCODE Transcription Factor Targets
Set type: transcription factor
Association: target gene-transcription factor associations by binding of transcription factor near transcription start site of gene
Measurement: transcription factor DNA-binding by ChIP-seq

hepatocyte nuclear factor 4, alpha. The protein encoded by this gene is a nuclear transcription factor which binds DNA as a homodimer. The encoded protein controls the expression of several genes, including hepatocyte nuclear factor 1 alpha, a transcription factor which regulates the expression of several hepatic genes. This gene may play a role in development of the liver, kidney, and intestines. Mutations in this gene have been associated with monogenic autosomal dominant non-insulin-dependent diabetes mellitus type I. Alternative splicing of this gene results in multiple transcript variants encoding several different isoforms. [provided by RefSeq, Apr 2012] (NCBI Entrez Gene Database, 3172)

Genes, continued:
NUDT8, SLC25A6, MIR4734, ZSCAN12, WWC2, CAPS2, RABL2B, CCND1, RND2, CDC42BPA, FAM20C, PRR35, FAM180B, USP31, HBS1L, PRXL2A, NANS, RNF125, CGNL1, MAOB, NOC2L, GPR160, PEPD, METTL21A, SIRPA,
EVA1A, KRT38, REEP3, RAD54L2, NPAS4, RAD17, BCL2, PANX2, EGOT, INPP5A, CLOCK, ACOT8, FBXW7, CD14, EHBP1, MIR210, ZNF813, SNORD68, INMT, RCAN1, LRRC1, RASGRF1, HPX, SIRAL2, STAT1,
MIR4313, MIR1915HG, GNG4, SCARA5, ST3GAL6, WT1-AS, ABCD1, COQ5, HSDL2, DUS1L, ZNF468, CERS4, SIK3, LYL1, SCMH1, KLLN, CCDC24, APOH, PPP1R21, COQ7, DSG2, RILP, HSPE1, UGT2A3, ELOVL6,
GPC3, FANCE, APOL4, GRINA, ASXL1, ZNF700, EIF4G1, TMEM150A, UTP4, ATP5F1D, C10orf62, MIR4708, EIF3A, ATR, SH3GLB1, RDX, ERI1, KLHL25, CALM2, RAPGEF1, BRIP1, SPINDOC, TAF9, LINC00184, TRAF4,
MTCH1, CDK2AP1, MOB1A, PBX4, TXNDC11, EFNA2, H2BC13, KIF16B, PUS10, DUSP16, GPR107, ARFGEF2, ELP5, SPPL3, ATXN1, MARF1, GIPC2, TCTA, LOC441204, SMAD3, PTPN12, ENO3, LAMA5, THAP7, COQ10A,
MIR30B, TMEM183A, POLDIP2, ETFB, LINC00862, CRYGC, EXOC5, MRPS18C, SLC30A10, DRC8, CLPX, COX5A, MIR3124, RHBDF2, MIR1244-3, ASIC4, MIR3188, TMEM98, USP37, MGST2, ARPC1B, NAT8, SDR39U1, NINJ1, PDSS1,
TMCO6, RCE1, RIN2, SEMA4C, PRKCA, PPP4R3B, ZNF555, SEZ6, IL4R, DOCK5, MIR192, ACADVL, SLC22A10, MASP1, CLK1, APOA4, TMEM14B, BMS1, ABCA5, SGMS1, EPS8L2, KLF15, SLC3A1, ERCC5, AGMAT,
ZFR, ASB9, CCDC159, REP15, BBS1, OSGEPL1, RFC2, NGEF, AIMP2, HES4, STEAP2, LDLR, C11orf24, RTKN, LIN52, PRM1, LRP11, CLP1, TGFA, ACAP1, RAB8B, FUT5, SMIM29, MRPS10, DCAF11,
DDX5, QSOX2, APOA5, PEF1, ROCK1P1, WRNIP1, STRADB, AFG2A, CENPS-CORT, RNF169, TIAL1, AEBP2, ZNF780A, LOC100506083, NUDT16, CD74, SFXN1, MIR4257, CUL7, MBTPS2, SLC33A2, TIMMDC1, TCF7, RNF31, MPND,
CNP, ATP5ME, AGO4, FBXO17, SNX17, MRPS21, TRIB1, PRDM10-DT, UTP14C, TPCN1, C11orf68, NFATC2, RSAD1, NAGS, AGT, MZB1, GABARAPL1, ART4, AKTIP, RNF5P1, IDH3B, TOX4, CLDN24, PAQR4, SIRT5,
FAM20B, HS1BP3, FAHD2A, ZNF784, CMPK1, DECR1, MEP1A, MOGAT3, GAMT, LOC100129046, SNX27, RESF1, NADK, AMN, P4HA1, BCAP31, ZBTB14, FAT4, TREH, SLC16A3, SCARNA27, GOLPH3, CDHR5, SNUPN, CTNS,
BPHL, CCR1, DHX33, RHOT2, PDF, CCL27, ZNF491, TTR, FNTA, WDR43, BORCS7, TMEM14A, MYO1B, RALGPS1, DAO, MPV17, MIR3939, PTPN18, MIR194-2, GDF7, IL17RE, SSBP1, TSLIG1, BOLA1, DICER1,
MED20, RNASE8, NXPH1, PKP2, SLC43A1, GTF3C3, GCHFR, TCEA3, IFT38, TRAM1, ATIC, ANAPC5, PXMP4, ZNF101, TBC1D13, SNORD45A, BLOC1S5, DUXA, ANKS4B, NFAT5, TMEM101, SHPRH, BNIP1, TUBGCP3, XPR1,
MRPS30, TMEM41A, CXXC5, PKMYT1, FAM43B, MICAL1, IFNGR1, DHRS1, TMOD3, KDM3A, DQX1, UAP1, LOC100506585, DUSP1, BAHD1, PIKFYVE, PSMD9, AGO1, MIR101-2, IRF9, C11orf65, ASPSCR1, MIR3654, MIR641, ACADL,
PKDREJ, RPS16, MTFR2, ZNF444, DNASE1, PDK2, TANK, SHMT1, COQ8B, TOGARAM1, NELFB, ZBED11, LOC100131496, IST1, RAB2B, GTPBP1, LINC01465, LY75, USP42, ASH2L, RPS6KA1, RILPL2, RALGAPA1, TRIM47, CCL20,
TJP2, MIR4645, PIERCE1, OIT3, PLIN1, IMPDH1, STKLD1, OGFOD2, CLCN2, MIR4522, SF3A2, TMEM198B, MIR4664, ZFP37, RAB12, MOCOS, TMEM127, TINAGL1, SELENOI, SCARA3, KCTD9, PCSK1N, IRF2BP2, CCDC71, TAF11,
SCT, COMMD3, ZNF319, PNPLA2, ZDHHC4, ABHD13, XPC, USH1C, C17orf100, THAP7-AS1, LOC646903, SKIC8, ABCF3, MSANTD4, PDGFC, FNIP1, PPP2R5A, TOB2P1, C2orf72, AVL9, JAK3, UBXN8, GLYATL1, NOP16, GLG1,
SNORA67, GSTM2, HIRA, HP1BP3, MIR3615, CCN2, NUDT14, MAPK14, ZNF230, SANBR, TRAK2, ZHX2, FHIT, MIR7-3, ZNF572, ARGFXP2, DVL3, ELF1, CRYBG1, FTO, GSPT1, PXK, EIF5, ANKS1A, SERTAD2,
TIPARP, MEPCE, ARL5A, CENPS, FADS2, ZNF816, SNORD45C, USP36, LOC100272217, IBTK, PPP2R5E, SLC28A1, ZNF687, RRP9, RHOBTB2, LNX2, CAPZB, TRAPPC8, COA4, MIR4470, FXN, TMEM61, PECR, SNX30, ALDH1L1,
CD46, PPIF, LIMS1, CHRNB1, MT2A, MTERF1, CS, ABCC6P2, DNAJA2, TRAF6, NOP14-AS1, PRKCE, HTRA2, FKBP15, ZNF275, KYNU, ZCCHC3, LRIF1, PDIA6, C16orf86, REL, SULT1A2, RAD9A, UROC1, GTF3C2,
IGFBP1, CLUHP3, NOP56, SLC25A20, SEC14L5, ENTPD8, ACO2, PYCR2, RINL, UFL1, CIMAP1B, RHEX, UBR4, NFKBIE, MAD1L1, MAFG-AS1, ASB9P1, IRF5, VWCE, FBLN1, CLN8, PRIM1, NAGPA, EGLN2, HMOX1,
BRCA1, EP400, FAM184A, IGSF1, FRAT1, BAZ1B, MSX1, SACK1G, YY1, KRTAP3-1, PPARD, GP2, NEDD1, SETX, POLD3, SMG5, HPS5, AMBP, NEK8, S100A1, ZKSCAN4, KMO, SOCS1, SALL1, TSKU,
GMNN, ACAT2, EPB41L5, HEXIM1, SLC10A5, C18ORF21, MRPL50, SACK1H, SEH1L, MIR4420, GPR108, NSMCE2, FAM169A, MAPRE2, TSPAN8, SLC9A1, PFN1, GFOD3P, PRXL2B, OPLAH, SMAD7, TOMM20, OPN1SW, MYL9, RNU12,
MDM2, PDXDC1, ANKRD63, ATG5, APOM, ZBTB7B, EXOSC6, DPP4, DOC2GP, LAMP1, CNOT6L, TDRD7, SAXO2, ANKHD1-EIF4EBP3, SLC25A33, RARRES2, GBE1, ARFRP1, EIF4EBP2, ATP5MF, LOC286190, EPO, MORF4L1, TK1, F7,
KLC4, TRAPPC14, NEAT1, CNOT11, WT1, MAL2, KIF13A, PSMC3IP, ZNF263, NPTXR, CCT7, ATXN1L, ARRDC4, FIMP1, SEPTIN10, CDC42EP4, ABHD18, LRRC8E, UBAC2-AS1, RAB5A, ZNF564, TRMT13, SEC63, GFM1, ENPP7,
MTF2, C19orf33, UGP2, SPEN-AS1, TEFM, APOC1, STK11, RBBP9, CD302, VMP1, VPS54, PLEKHM3, NDRG1, ZZZ3, GPR180, LOC100505478, OGA, LINC00242, SLX9, VPS37C, CNNM3, IFT46, PCIF1, AVEN, SSR1,
TBXAS1, RABEP2, SPATA33, OVOL1, RBM41, BCAS4, HNRNPDL, HEXIM2, RPP25, SUCLA2, NDUFS7, MIR4505, CUEDC2, IRF2BPL, TMEM170A, PMS2, ERRFI1, SMARCC2, CFLAR, LINC02693, SPATS2, PHF20L1, ZC3H18, POPDC1-AS1, CCDC162P,
EPS15, CDKN2D, RAB41, LOC728392, BZW2, KNL1, KRTAP5-10, GUCD1, GAB1, NECTIN2, HAL, SLURP1, LINC00112, NIP7, ALMS1, ATXN7L1, SEC14L4, PER1, CREB3, ZMYND8, DPPA4, HACD1, TRIB3, NIBAN1, EXOC3L4,
SCD, CHPT1, NEURL3, TTC23L, CLDN23, EGLN1, DOK4, SNRNP35, CEP290, TTC38, ATP4A, DUS2, ZNF271P, SSC4D, MC1R, MAGEF1, LTBP3, TMTC4, SSTR1, LSM14A, SLC25A47, ACVR2A, FADS6, LOC113230, NT5DC2,
PTMA, GATA4, APOL6, SLC25A5-AS1, CRAT, ZSWIM1, PAFAH2, ALG14, LETM1, SYAP1, ZNF799, SNORA70, REEP4, CASTOR3P, GGT6, RIPK4, WDR81, GAPDH, LRSAM1, LRP2BP, TBC1D12, CALML4, SPINT2, RNF103, RNF6,
PSME2, MPI, GDF15, TWF2, HP, NCOA2, RBM7, PARD3, SLC51B, PLXNC1, RREB1, SIK2, CTU2, C3, HGD, TRAPPC6B, PDE6C, WAPL, SPAG16, ASB7, UBC, TSEN54, NEDD4, MTFR1L, GMPR2,
BIRC2, CLRN2, LBX2, LOC100507250, RALA, PKP3, DNAAF11, PDLIM2, FARP1, PHF1, NCBP2, MAF, INPP5D, AP4M1, COMTD1, ZNF174, IDNK, MYLK-AS1, DNPEP, FBXL20, STAU1, PRMT2IP, PIF1, SNORD51, POLR2A,
CWC25, HDIP1, MIA2, NEMP2, MAP2K3, SLC22A7, P2RY2, SPR, ITIH1, MED23, RABEPK, PAK4, CLDN4, STAG3L4, CTH, RAD18, LRRC8D, ACP4, DXO, SOS1, ENKUR, ODC1, BEX1, PRKCD, ALDH3A2,
MIR210HG, FOXQ1, HPR, SNORD48, LOC344967, TRIP13, ADORA2B, ASPDH, SLC7A2, MIR1180, ABCB4, FCGRT, SELENBP1, CCDC93, RPPH1, TIMCC, LAPTM4A, FABP1, BFAR, DTYMK, BAIAP2, TBC1D10B, HNRNPA1P10, H2AC13, ABCC3,
MFSD8, CLN3, TOB1, CTSK, CNNM2, ZMAT5, GLI4, SMARCA1, CEP152, RBM6, TPRN, LEMD3, METAP1, H6PD, ZNF606, RPL18, PABPN1, UBE2V2, DNAJB3P, ZNF146, HNMT, COG7, MT1H, TMEM185B, ASS1,
LINC01547, ASB10, KPNA7, ARHGAP5-AS1, STOM, MMACHC, TMEM51, CYP17A1, CIMAP2, COMMD2, NSUN5, SLC39A14, CYB561D1, AIFM3, TFDP1, PRTG, LOC729970, CYLD, BATF2, IQGAP2, SKIL, MINDY1, RMRP, ZNF77, TADA1,
CAMSAP3, STX12, GPD1, CYP1B1, GPT, DHX8, MISO1, WNK1, CFHR4, TBC1D19, GUCY2D, FLJ21408, ISCA1, KLKB1, RNF144B, PLOD2, GLUD2, PFKFB4, OTULIN, C2CD2L, CDK5R2, RPL12, CCT6A, IRS1, IFT88,
AIG1, ZNF747, TNR, GSS, ASB6, SNORC, FAM3C, NR1D1, CTDSP1, LNPEP, PHKA2, ESD, GTPBP10, CHRNA4, FBXO11, GSE1, EEFSEC, IMMT, ATP5MGL, USP40, MTRR, AVPI1, ZFAND4, LOC284950, CAMKK2,
LOC100499489, FAABTP, C6orf120, CST5, KDM3B, PTPRG, LRP1, SRSF5, HDAC7, RPL29, CGN, RPL3, FBXW5, TMEM181, HEPACAM, HPCAL1, SERPINB6, CIDEC, CCNH, TMBIM1, RRP1, PHLPP1, PCM1, ERLIN2, BLOC1S5-TXNDC5,
RNPEP, PDE4D, H3C3, ZNF706, SLC27A5, CHMP1A, RAMP1, SPHK2, EEF1B2, ACVR2B, PIM2, APOA1, SH3PXD2B, SMIM14, PCGF2, TTLL13, TBC1D24, UMPS, ACAA1, HLF, LOC100289361, PAEP, REEP6, ATP2B2, MRPS16,
PGBDF, UBE2R2, FBXO40, ABT1, SOCS5, LIMK2, ALAD, PRDM10, ZNF233, TMEM219, SCNM1, TRMT2A, ARNT, MIR1915, GTSF1L, SLC9B2, GTF2IRD1, LDLRAD1, CCDC38, B4GALT1, BCL2L1, RTKN2, BHLHE40, POLR3A, C5orf15,
RITA1, TMCO1, C1orf115, BOK-AS1, SLC7A5P1, TKFC, NADK2, YEATS4, ACO1, IYD, RP9, FEM1A, MORN3, SLCO2A1, PSMB1, ZBTB21, PSMC4, MTARC1, OXT, COX20, LOXHD1, ARL2-SNX15, ZNF214, SAT1, ABCC6P1,
TMEM184A, NECAB3, ACP2, ZNF384, OXNAD1, ZSCAN32, F12, CCDC43, TMEM205, IKBKG, WFIKKN1, PPP1R3D, P2RY11, PKD2L2, RPGRIP1L, CRK, MIR1244-2, LRRC8A, TSTD1, PIGH, ETFA, B3GNT2, DENR, ANKRD18DP, RHOA,
HIVEP1, MRPL3, FYB2, HRG, RWDD1, ERICH4, LRRC43, P2RX7, SAMHD1, JUP, DCAF8, TRDMT1, PALM3, MED31, CLDN22, ZNF689, UQCR11, JMJD4, AMT, EIF4EBP3, CMTM8, MRPL36, KHNYN, MXRA8, MASP2,
FAM47E-STBD1, SERPINA1, FKBP14, SYNJ2, HOXD11, TBC1D8B, STAR, HADHA, ARPC5, FITM1, LRRC40, MIR663B, PROS1, GNPDA1, C11orf91, ZNF189, CPPED1, SKI, DECR2, DNMBP, UXT, CNTNAP1, ZNF816-ZNF321P, SERPIND1, IZUMO4,
VMO1, C19orf25, MIR1272, TPX2, CST3, PLEKHF2, GPR119, GRTP1, DUSP15, FN1, GSTM4, SLC26A1, NRBF2, XYLB, NANOG, AGK, SLC39A3, G6PC2, MRPS2, MOGS, EXOC1, FRA10AC1, FASTKD3, CCNT2, C8orf44,
LOC100289230, RECQL4, DOT1L, ADH6, CHMP4B, NKD1, LINC00479, ICE1, NSMF, NOP9, NGRN, NAALADL1, TMEM87A, PLCG1, RPL35, DRC4, TBXA2R, RASL10B, MRPL28, LSM5, PCGF3, PSME4, GBA2, GSR, ZNF318,
ZNF821, ZNF367, ZNF443, SEC13, ADAMTS9, ACTN4, STT3B, CSE1L, ZNF789, SP3, PEX6, EMILIN1, SERTAD3, ACACA, KRTAP10-6, CRYBB2P1, BARD1, ANXA9, SBNO2, LINC00482, EIF2B4, C8orf44-SGK3, CLK2, POLD4, SLC7A11,
SEC24A, TCEA2, TLCD3B, SDCBP2, CREBZF, RBMXL1, ARF6, SNORD110, SLC25A10, ZFYVE27, PLEKHG2, DENND6B, MMP11, ESRP2, SLC67A1-AS, TNFAIP3, MIR4761, DCAF7, LOC100505795, BCOR, TRIM14, SLC39A6, SLC34A3, CTDSP2, POFUT3,
MRPL38, EIF2S3, CCDC174, CYP1A1, HSD17B11, BTBD19, TMEM14C, FOXD2, HECTD1, LINC00111, JUNB, ACOT1, MTCH2, NHLRC1, APOLD1, UBE3D, MIX23, RPS15, ADSS1, PWP1, SLC47A1, PLEKHJ1, MLYCD, TNFRSF10D, ABCA6,
NEK2, MPLKIP, SLCO1B3, PHTF1, ACIN1, CLSPN, ADAM17, MIR639, B4GALT4, MIR1227, SNX25, CMC1, MIR4519, ZNF234, PHF7, ALOXE3, F13B, PAN2, HNRNPA2B1, SPCS1, CNOT2, TLE1, SOWAHC, YTHDF1, ABI1,
SLC35A3, CPN2, ABHD12, DGKG, HYAL2, ARHGAP24, LIN37, PON2, P4HB, SMAGP, TTC12, LYSMD1, MRPL18, RAB3D, NOL4L, C1RL, ZNF282, FOXP1, CCDC92, GDPD3, WDR27, CBX8, RNF130, SMYD5, HAAO,
SSUH2, FBXO36, SNRPD3, CYB5B, CRIP1, MIR22HG, PGBD1, SLC22A9, SRGAP1, SLC36A1, TMEM177, KLHDC2, A1BG-AS1, COBL, WDR12, ARL14, AFP, REXO4, IL20RB, PKN2, AMHR2, ACTR3C, LINC00526, BCAM, SAMD4A,
CD8A, CDC25A, ACY3, XRN2, C8G, SMCHD1, ACTMAP, RPS26, UBE2G2, MAP7D2, PTMS, SLC17A5, COX15, CXADR, JUND, PARP3, SEPTIN9, GALNT16, TFEB, COL1A2, PCF11, INTS15, NSMCE1, MUM1, ELOVL2,
ATP5IF1, SRF, RBCK1, CCDC126, RBM15, SNHG32, FAM3A, TMEM115, TEDC1, ENY2, TCIM, PIGY, C1orf210, SF3B2, STARD5, CENPT, FOXP2, FANCC, HNRNPD, RASSF5, SDC1, ITGA6, SNORD50A, PTP4A1, SELENOF,
CHCHD5, RRAS, MIR153-1, LOC200772, CORO2A, FABP3, CYB5R3, C8orf82, MARCKS, DKK1, RPRD1B, KATNAL1, ZFAND6, NOL9, MYDGF, NDUFAF6, POLR1H, PCNA-AS1, TECPR2, FAM168B, TTC31, TCOF1, KISS1R, CAMK2N1, STAB1,
TCP1, MIR3677, ANO6, ORMDL1, RNASEH1, TJP1, KRT18, ING1, NR2C1, ATP6AP1, PYCARD, CRKL, SUSD2, MIR484, ZNF277, GPATCH8, CEP85, TIMM8A, NCR3LG1, ALDH4A1, LOC100506071, SRSF2, VEGFA, DNAJC22, CHST13,
GABPB1, RAD51AP2, SNRPA1, EEF1E1, CAPRIN2, ZNF768, GORASP2, GSTP1, EIF1, NEK4, LGI4, BLTP3B, POM121, TIPE1, DDX10, TMEM169, NDUFA10, SFRP4, HRCT1, CCDC85B, MT1A, SLC13A2, RAB1A, TSPAN4, ERGIC1,
MIR146B, NECTIN4, CLIC4, NDUFS1, MIR1250, COMMD3-BMI1, DIXDC1, DMTN, ID3, UPF3A, ACOT13, GCDH, AIFM2, PROZ, BKGD, MYO1C, LINC00574, CTSO, CA5A, MED13L, CBX3P2, DOC2A, GTF2H1, LOC81691, IER3,
PYGL, KIZ, RNF135, ZNF701, TUBAL3, MAPKAPK3, SGK3, CHRNA6, WWOX, KIF9, ISOC2, MTMR4, CPSF6, THNSL1, ATP5F1E, SYNCRIP, MEX3A, C1RL-AS1, PAQR7, STAP2, USPL1, SCML1, NAT1, MTMR10, LATS2,
MIR219A2, DDX28, MIR19A, ADA, ORM1, CYP26A1, DCAF6, DHRS11, TP53BP2, KCNE5, NHEJ1, TBX4, ORMDL3, NBR1, POT1, CFAP97, CPNE8, SECTM1, CMTR1, QNG1, BMF, WDFY1, SESTD1, MIR138-2, PFKM,
SPRY2, COPS7B, BCL6, CCDC25, D2HGDH, GLRX, NYNRIN, PDX1, AXIN1, CXCR3, YTHDF2, GSTA7P, OAT, ZNF670, MST1P2, APOC3, DDB1, SUSD3, ZNRF1, GDF10, MYADM, ZNF556, SLC38A10, NFKBIA, MSL2,
MRPS5, ADGRF3, NUP210, SLCO4C1, CDK5RAP2, SLX4IP, APOBEC1, CNOT10, YLPM1, GRK3, PSMD7, PIGF, RBMX2, MMP15, TCAF1, EGR1, DYNLT2, CPZ, ZFP14, YTHDC2, MTHFR, TM7SF3, BTG2, AGTPBP1, MIRLET7I,
PRPF40B, THEM6, SH3TC1, ARB2A, BANP, RHOF, WSB1, KCTD7, FBXL12, ZBTB4, PERP, TGIF2-RAB5IF, PSMD3, PEX13, STRN3, ZNF267, ANXA6, ZNF487, MRPL15, MIR3128, AP5Z1, MTHFS, ITPKC, POLR1E, SLC31A1,
SELENOP, PARL, BCL3, ZFYVE19, SNHG8, LMNB1, MSH3, RNF166, CCDC146, CTF1, ZC3HAV1, SERPINC1, ATL1, NDUFS5, MIR3142, COG8, MIGA1, GPT2, AP5M1, THBS1, ATXN2, ORM2, ESRRA, SERPINA11, GALNT2,
STARD7, TSN, CINP, IGF2BP1, USP34, MIR4687, CYREN, CUTC, CLDN2, TMEM183BP, HTT, DDX18, SARM1, CHTF8, C14orf119, NFE2L1, MX2, HSPA2, YPEL3, SLC39A13, SLC44A1, MT1G, PTP4A2, JPT1, BCRP3,
MLLT10, PCNX3, MRPL12, PKLR, TNFRSF14, MIDEAS, SNAI1, ZNF764, PHF10, NUFIP1, NDRG2, UBE2Q2P1, DUSP9, OSTF1, ARFIP1, MAT1A, ADM, SASS6, PACSIN3, ATAD5, ZNF7, MYO1E, SENP3, CIAO1, NR1H3,
MRGBP, GJB1, C1D, AAA1, HIKESHI, DNMT3A, SNRPB, FADS1, RAPSN, MIEF1, TNS3, PUSL1, DNAJB12, POLRMT, FSD1L, ANKRD40, GGH, MIR7-3HG, TENT5A, KIF1C, H4C8, TP53INP2, CYP4F11, SCML2, SPSB2,
MRPL55, PHYHD1, ZNF837, ANKRD1, LGALS2, AMOTL2, PLAC8, CBX3, MIOS, GAL3ST2, MOB3A, CBLN3, TBC1D16, ALDOA, SLC25A4, ZBTB45, MAST2, INTS12, TATDN3, MIR4317, ZNF589, FOXA1, SRXN1, TMEM256-PLSCR3, CEACAM20,
ACE2, RFX1, GDPD5, UBE2F-SCLY, CFI, ARMC5, LOC100287792, FOXN3, ORAI1, SERPINA5, ITIH3, ZNF548, DUOX1, MKKS, DNTTIP1, COX19, LIN54, KPNA2, PLAAT2, RNASET2, MRPL20, AMDHD1, ERVMER34-1, TIGD1, TECR,
FXYD1, GRK2, DUSP8, SNORA71E, BCR, WDR36, ZNF839, SEPSECS, ARHGEF16, CD7, MIR2392, MYORG, RAVER1, MAP3K11, DSC2, PPIH, MERTK, DLAT, SECISBP2, MCCC2, C18orf63, LMTK1, MARCHF7, ZGPAT, STC2,
ABCD3, MMADHC, ELMO2, ATP5MF-PTCD1, SHC1, GSTO1, SMOC1, ZNF775, ANXA11, IFFO1, USB1, ECHS1, POR, FBXO44, ERBB3, DNAJC17, BCLAF1, AQP11, RYBP, DNAJB1, KIAA2013, NR6A1, PTK2B, LURAP1L, SLC2A8,
ARHGEF10L, ABCB10, PROCA1, COPS8, LHX1, MRPS26, ADH4, FOXA2, SUOX, MIR4651, APOC1P1, BCL2L2, EPM2A, SLC25A45, SNORA41, SNAI3, PPRC1, RNF123, MLF2, PUS1, ECE1, WFDC3, TLCD4-RWDD3, TRPC4AP, SP140,
FAM185A, FBXO31, LNP1, MIR629, LCK, BTN3A2, TRIM8, SEC11C, DENND3, GPR35, CDKN1B, PHACTR4, MIR3622A, PYROXD1, MAPK3, TADA2A, MST1, DOP1A, USP49, TNP2, DLEU2, CATIP, LOC100506746, PTRH1, NFATC3,
ADISSP, MIR3148, RFFL, MIR130A, UBE4A, MIR4733, PLEKHA3, ALDH6A1, WBP2, CUL1, KRABD4, C1S, PTPMT1, ADI1, WDR48, RFX7, RABGAP1L, ATP11A, RNU5E-1, VCAN, N4BP2L1, LARS2, MIR26B, CXCL2, ASPH,
TMEM94, LMNB2, CLSTN3, OR6A2, NFKBIB, EIF6, IQCN, PHAF1, PTS, IGF2BP2-AS1, MRNIP, ZNF408, NLGN4Y, MIR4673, CCNL1, TRIM56, PHF8, HACD3, ZNF592, NR0B2, DCPH1, SIAH2, SPIN1, HUS1, DHFR,
PACRGL, DPH3, ABCG5, FCMR, ZNF787, ZNF682, LINC02878, TEN1, ZDHHC20, IFITM1, SORL1, VPS53, EPC1, SERPINA6, ABCD4, DCTN6, DENND1A, JAG1, CEACAM18, DNAJC15, METTL9, IFRD1, SOWAHD, PPM1H, DENND5B,
EPAS1, RABGEF1, SDHB, LOC728175, CRADD, ABCG8, CYP4F12, HPS1, NUDCD1, BIRC6, TEN1-CDK3, TCF4, PCLO, CPOX, ITGA1, SNAPC2, SNAI2, TMEM242, KATNB1, UPP1, PLK3, INF2, FBF1, MIR1976, PGC,
ACSM2B, UGT2B4, CDT1, LOC286359, PCSK9, CKS1B, DOP1B, TDP2, FOXN2, CLDN7, ENPP6, PGPEP1, PET117, LMBRD1, MEGF9, QARS, TMEM186, KIF21A, AURKA, ARL8A, TCFL5, POLR1D, LIPA, CBX5, RBBP6,
ARMC1, DUSP11, TRIM35, TOMM70, TTYH3, ZCCHC4, ART5, LAPTM4B, ENC1, PTGR1, KLF13, CDC42EP2, PCYT1B, GHRL, PALS1, NEDD8, F11, LRP2, SPATA24, AGPAT3, ALDH5A1, POLR3E, PCYT2, PLPP2, GMFB,
FUCA2, TMEM139, SOD2, B4GALT2, METTL8, STN1, NSL1, TTI2, MIR618, SULT1C2, MIGA2, NCOA4, INHA, LOC440028, KRTAP5-7, RBM8A, IPO4, AS3MT, SHF, CDIPT, MAN1A1, BORCS7-ASMT, SP2, SLC25A51, NPAS2,
CDC6, ROCK2, MYD88, HEBP2, CARD10, UGDH, DENND1C, SAMD1, PRICKLE4, OPA3, SLC16A5, RFLNB, SCAF11, GABRA2, KPNB1, FASTKD1, BARHL1, MRPL46, TMCO2, CNKSR3, CYP8B1, OSMR, MARVELD2, HMGCS1, GGCX,
SOX13, SLC5A11, GALT, CYP4A11, MTERF4, RGR, TTI1, CMTR2, RFK, SCRN2, ARHGAP4, TFAP4, AP4S1, AKIRIN1, CBLB, TREML1, TOR1AIP1, RBM42, ZBTB5, SLC25A42, VASN, ZNF398, TRIP10, TMEM51-AS1, PPAT,
AASS, GPR17, GSTCD, COX17, TBP, ATL2, MRPS31, AKR1C4, PDXP, LINC02870, ABCA1, PVALEF, GNB1, LOC100128398, SPEN, CYP46A1, ITGB3, GREB1, RNPS1, ZNF57, C8B

Link: http://www.ncbi.nlm.nih.gov/gene/3172
